Organism: Homo sapiens
Source: Enrichr library Azimuth Cell Types 2021
Set type: marker genes of a cell type
Resource: https://azimuth.hubmapconsortium.org/

Genes (10):
AXL CLEC4C DNASE1L3 GAS6 IL3RA LGMN LILRA4 PPP1R14A SCN9A SCT

Gene list: AXL+ Dendritic Cell CL0000451
